abnormal kidney cortex artery morphology
Mus musculus, Mouse Genome Informatics, Mammalian Phenotype annotations of single-gene genotypes

any structural anomaly of the network of tubes that supplies blood to the renal cortex

Identifier: MP:0011314
Synonyms: abnormal renal cortex arterial system morphology; abnormal renal cortex artery morphology
Parent terms: is a abnormal kidney cortex morphology; is a abnormal kidney arterial blood vessel morphology
Child terms with annotated genes: abnormal kidney arcuate artery morphology (1); abnormal kidney interlobular artery morphology (6)

Genes whose perturbation gives this phenotype (1):
- Agt (angiotensinogen): Agt<tm1Ii>/Agt<tm1Ii> PMID:8675666

Further genes annotated to more specific terms (6):
- Enpp1 (ectonucleotide pyrophosphatase/phosphodiesterase 1)
- Ren1 (renin 1 structural)
- Vegfa (vascular endothelial growth factor A)
- Mir204 (microRNA 204)
- Wt1 (WT1 transcription factor)
- Agtr1a (angiotensin II receptor, type 1a)
